Organism: Homo sapiens
Source: Harmonizome dataset DISEASES Text-mining Gene-Disease Association Evidence Scores 2025
Set type: disease
Association: gene-disease associations from automated text-mining of biomedical literature
Measurement: association by text-mining

Genes (238):
PVR, CD4, PI4KB, CD8A, IFNG, ACE2, ACBD3, IFNA1, EIF4G1, TNF, IFNB1, IL6, ERVW-1, TLR3, IL10, IL2, IFIH1, IL1B, ALB, CRP, IL4, IRF3, CKMT2, CKB, CKMT1B,
CKM, MAVS, PCBP2, OTOL1, SELPLG, TLR7, RNASEL, MFSD6, IFNAR1, OSBP, NECTIN1, ITIH4, CXCL10, ERVFRD-1, ERV3-1, MOG, OC90, TLR9, EIF2AK2, CXADR, C4A, IRF7, IFNA2, SH2D3A, DHX58,
TLR4, SLC4A1, PRSS57, CCR5, CSF2, IL17A, CD55, FIMP1, TMPRSS2, TLR8, BMP8A, CCL2, ICAM5, IFNA4, ICAM1, IFNA14, IFNA6, IFNA5, IL5, IFNA16, IFNA8, IFNA7, IFNA17, IFNA13, SH2D3C,
EIF4A2, IFNA21, IFNA10, CXCL8, SCARB2, CD19, EIF4A1, TARDBP, NTSR1, IL1A, FURIN, CCL5, C9orf72, CD209, IL13, BMP8B, NUP153, NKRF, CD40, GOLPH3, INS, CD46, DYNLT1, CSTF2, MBP,
CCL3, ARF1, NUP62, CSDE1, ACE, STAT1, EIF4G3, HNRNPA1, PABPC1, TBK1, TLR5, GYPC, HNRNPD, CD40LG, IL15, FCGR3A, GPT, GBF1, PXDNL, PXDN, TLR2, CD80, ANXA2, OAS1, FCGRT,
PI4KA, MYD88, TSPAN4, IRF9, IL7, MAP1LC3B2, GAPDH, BTK, SOD1, MYOM2, IL18, EIF4B, SMN1, TK2, PAM, CA13, G3BP1, SMN2, ACTB, PCBP1, KHDRBS1, CARD16, CTLA4, CASP3, TIAL1,
FCGR3B, SRSF3, MX1, TGFB1, CA10, JUN, CD86, TP53, IFNK, FOXP3, CCL4, OTOP1, CSF3, LTF, HNRNPK, TAC1, EIF4E, ARMH3, POMC, MAP6, MMP11, NUP98, FUT2, IFIT1, RAG1,
OAS2, IGF1, EXOSC4, BDNF, CTRL, PF4, CD27, FUS, IL22, ALS2, DDX20, ITGAX, SLAMF1, PRF1, KREMEN1, DMD, ITGAM, IFNL1, KLK6, ILF3, CXCL9, COCH, PNMA2, PITPNB, CACNA1A,
PIGR, OTOGL, OAS3, ACHE, SNAP29, TIA1, ACKR1, NOD2, NGF, NUCLEOLIN, BCHE, CCR7, MUSK, NLRP3, RSAD2, HCRT, STAT2, CDHR3, CA6, VCP, ATG4A, CXCR3, SETD3, CASP1, ENPEP,
PLAAT3, CTSL, GZMB, PTPRC, RABIF, ATAD1, VAPB, NFKB1, EPYC, CD69, HNRNPC, CLEC4M, CA5A

Gene list: Poliomyelitis
A viral infectious disease that results_in destruction located_in motor neurons, has_material_basis_in Human poliovirus 1, has_material_basis_in Human poliovirus 2, or has_material_basis_in Human poliovirus 3, which are transmitted_by ingestion of food or water contaminated with feces, or transmitted_by direct contact with the oral secretions. The infection has_symptom fever, has_symptom sore throat, has_symptom headache, has_symptom vomiting, has_symptom fatigue, has_symptom neck stiffness, has_symptom muscle spasms, and has_symptom acute flaccid paralysis. (Human Disease Ontology, DOID_4953)
